microRNA set: intercellular canaliculus (GO:0046581)
Species: Homo sapiens
Database: miEAA, GO Annotations indirect mature

microRNAs (69):
- hsa-miR-1200
- hsa-miR-124-3p
- hsa-miR-1270
- hsa-miR-1297
- hsa-miR-136-5p
- hsa-miR-137-3p
- hsa-miR-139-3p
- hsa-miR-140-3p
- hsa-miR-145-3p
- hsa-miR-145-5p
- hsa-miR-153-3p
- hsa-miR-192-5p
- hsa-miR-200b-3p
- hsa-miR-200c-3p
- hsa-miR-215-5p
- hsa-miR-217-5p
- hsa-miR-22-3p
- hsa-miR-2682-5p
- hsa-miR-26a-5p
- hsa-miR-26b-5p
- hsa-miR-302c-3p
- hsa-miR-30a-5p
- hsa-miR-30b-5p
- hsa-miR-30c-5p
- hsa-miR-30d-5p
- hsa-miR-30e-5p
- hsa-miR-320a-3p
- hsa-miR-342-3p
- hsa-miR-34a-5p
- hsa-miR-34b-5p
- hsa-miR-3660
- hsa-miR-3714
- hsa-miR-375-3p
- hsa-miR-378a-5p
- hsa-miR-3910
- hsa-miR-429
- hsa-miR-4432
- hsa-miR-4433a-3p
- hsa-miR-4465
- hsa-miR-449c-5p
- hsa-miR-452-5p
- hsa-miR-4526
- hsa-miR-4531
- hsa-miR-4676-3p
- hsa-miR-4738-3p
- hsa-miR-4768-3p
- hsa-miR-499a-5p
- hsa-miR-506-3p
- hsa-miR-506-5p
- hsa-miR-542-3p
- hsa-miR-545-5p
- hsa-miR-548g-3p
- hsa-miR-549a-3p
- hsa-miR-552-3p
- hsa-miR-5697
- hsa-miR-5702
- hsa-miR-619-5p
- hsa-miR-620
- hsa-miR-630
- hsa-miR-638
- hsa-miR-653-5p
- hsa-miR-661
- hsa-miR-6719-3p
- hsa-miR-6807-5p
- hsa-miR-6840-3p
- hsa-miR-6894-5p
- hsa-miR-8087
- hsa-miR-892c-3p
- hsa-miR-937-5p
